# decreased protein localization to polysome

Organism: Schizosaccharomyces pombe
Source: PomBase single-locus phenotype annotations

A cell phenotype observed in the vegetative growth phase of the life cycle in which the localization of a protein to polysomes is decreased.

Genes whose perturbation gives this phenotype (1):
- asc1 (methionyl and glutamyl-tRNA synthetase cofactor): asc1-1-147 (partial_amino_acid_deletion, Not assayed or wild type, Other) PMID:31285271; asc1delta (deletion, Other) PMID:31285271

Identifier: FYPO:0007029
Synonyms: decreased protein localisation to polysome; decreased protein localization to polyribosome; decreased protein localization to polysome during vegetative growth; reduced protein localization to polysome
Parent terms: is a abnormal protein localization during vegetative growth
